abnormal microglial cell morphology
Rattus norvegicus, Rat Genome Database, Mammalian Phenotype annotations

any structural anomaly of the small, migratory, phagocytic, interstitial cells derived from myeloid progenitor cells and found in the parenchyma of the central nervous system; microglia are scavengers, engulfing dead cells and other debris, and in Alzheimer's disease, microglia are found associated with dying nerve cells and amyloid plaques

Identifier: MP:0000136
Parent terms: is a abnormal CNS glial cell morphology; is a abnormal macrophage morphology
Child terms with annotated genes: microgliosis (2); decreased microglial cell number (2)

Genes whose perturbation gives this phenotype (1):
- Atm (ATM serine/threonine kinase): PMID:28007901

Further genes annotated to more specific terms (2):
Csf1r Slc9a6
